decreased size of the anterior-posterior axis
Xenopus laevis, Xenbase phenotype annotations

An abnormal reduction in the size of the anterior-posterior axis.

Identifier: XPO:0103429
Synonyms: abnormally small anterior-posterior axis

Genes whose perturbation gives this phenotype (4):
- smurf1.S (SMAD specific E3 ubiquitin protein ligase 1 S homeolog): morpholino injection PMID:22674516
- smurf1.L (SMAD specific E3 ubiquitin protein ligase 1 L homeolog): morpholino injection PMID:22674516
- smurf2.L (SMAD specific E3 ubiquitin protein ligase 2 L homeolog): morpholino injection PMID:22674516
- smurf2.S (SMAD specific E3 ubiquitin protein ligase 2 S homeolog): morpholino injection PMID:22674516
